Gene set: Spondylocostal dysostosis 3
Species: Homo sapiens
Database: Enrichr library Rare Diseases AutoRIF ARCHS4 Predictions
Set type: genes associated with a disease
Resource: https://amp.pharm.mssm.edu/geneshot/

Genes (200):
CDC42EP4, CASQ1, NFE2L1, KLHL38, MYOZ2, USP13, OBSCN, NEB, CASQ2, HDAC4, KIF1B, MB, LRIG1, NCKAP5L, AMPD1, TOM1L2, RP11-766F14.2, DMD, RXRA, KIF1C, ARHGAP35, MYL3, TRAK1, CSRP3, TACC2,
SCN4A, RASL12, SMTNL1, CA3, PPP1R3A, ATP2A1, APOBEC2, RPL3L, NOTCH3, PPP1R3B, PGAM2, PFKM, MYOM2, ALPK3, PGM1, PLXNA1, ARHGEF17, ARAP3, TRIM54, SYPL2, TNS1, HSPB6, LMOD2, JPH2, MYOM1,
SMCO1, TLE1, LRRC14B, PTPRS, ASB10, SMTNL2, TXLNB, DAB2IP, H6PD, SNTA1, DES, PEBP4, KIF13A, TEAD1, SGCG, XIRP1, TMEM38A, LRRC39, OGDH, SORBS1, CDC42BPB, DDR1, FBXO40, SLC12A4, ASCL1,
SHISA4, ZNF532, PRKACA, CTNNA3, CUEDC1, PERM1, TENM3, WDFY3, MYO18A, PLXNB2, CMYA5, DLL1, STYXL2, MYOT, CKMT2, NRAP, SLC41A1, RBM24, SLN, KLHL31, C10orf71, RGMA, CNOT12, CIC, TCAP,
CACNA1S, TSPAN9, KLHL41, CELSR2, SRL, ARHGEF40, AGRN, SMPX, DENND2B, SYNPO2L, CLIC5, ZBTB47, SYNPO, LAMA5, NDST1, MYOM3, PDLIM5, TNRC18, AC013461.1, PLCL1, DCHS1, TNNT3, ADAMTS7, MYOZ1, CORO6,
DOCK6, PACSIN3, MEGF8, THSD4, ACTN2, DAG1, TRDN, LAMB2, MYH7, MYPN, GYS1, FHOD3, CELSR1, DHRS7C, LAMA2, PPP1R3C, LRRC2, ITGA7, PRRC2B, SEMA6C, UNC45B, PYGM, ATP2A2, MAP4, SMYD1,
VPS13D, TNNI2, PTP4A3, FITM1, MYO18B, MYBPC1, CH17-472G23.4, PPP1R12B, NCOR2, SYNM, PHLDB1, ENO3, CHST3, HRC, FHL1, XIRP2, TNNC1, LLGL1, LDB3, GPC1, EXTL3, HSPB7, IGFBP2, NEURL1B, SPEG,
MFN2, JAG1, INTS3, HELT, FYCO1, PDE4DIP, SASH1, TTN, HSPB8, ADPRHL1, CKM, MYF6, SLC12A7, OBSL1, SLC20A2, CKB, SVIL, SGCA, HSPA12B, PDLIM3, PDGFRB, ADCY6, ADSS1, MYADML2, QKI
